# 8-iso Prostaglandin A2 CTD 00003317

Organism: Homo sapiens
Source: Enrichr library DSigDB
Set type: genes related to a drug: targets, kinase assay hits, perturbation signatures and literature links
Resource: http://tanlab.ucdenver.edu/DSigDB/DSigDBv1.0/

Genes (18):
ALDH1A1, BAZ2B, CDC25B, DUSP1, EHMT2, GSTA1, GSTA2, GSTM1, HPGD, ITGA4, MCL1, PABPC1, POLB, PTBP1, PTGER2, PTPN22, PTPN7, TNF
